RP11-1136J12.1
Homo sapiens, miEAA, NPInter mature

microRNAs (3):
- hsa-miR-196b-3p
- hsa-miR-4458
- hsa-miR-4500
